Organism: Dictyostelium discoideum
Source: Gene Ontology annotations
Aspect: biological process
Evidence codes: IEA electronic annotation; IMP mutant phenotype

Genes annotated directly (3):
- DDB_G0276805 (hypothetical protein): involved in, IEA
- kif13 (kinesin family member 13): acts upstream of or within, IMP PMID:18712789 | involved in, IEA
- mtaA (XMAP215 family protein): involved in, IEA

Further genes annotated to more specific terms (29):
- kif2 (kinesin family member 2)
- tubC (gamma tubulin)
- DDB_G0279655 (hypothetical protein)
- DDB_G0290509 (centrosomal protein 55 kDa)
- kif4 (kinesin family member 4)
- scrA (hypothetical protein)
- dynF (dynactin subunit p27)
- plk (polo family protein kinase)
- aurK (Aurora family protein kinase)
- icpA (inner centromere protein, ARK binding region family protein)
- DDB_G0284219 (hypothetical protein)
- DDB_G0280249 (hypothetical protein)
- DDB_G0282215 (AAA ATPase domain-containing protein)
- DDB_G0276779 (WD40 repeat-containing protein)
- DDB_G0282241 (hypothetical protein)
- gapA (IQGAP-related protein)
- dhcA (cytoplasmic dynein heavy chain)
- kif6 (SAM domain-containing protein)
- myoC (class I myosin)
- spc97
- spc98
- DDB_G0283111 (centrosomal protein 75 kDa)
- DDB_G0285313 (hypothetical protein)
- ppp2r4 (phosphotyrosyl phosphatase activator)
- DDB_G0278809 (centrosomal protein 148 kDa)
- eb1 (microtubule-associated protein EB1)
- gskA (GSK family protein kinase)
- tacc1 (transforming acidic coiled-coil-containing protein)
- pppA (protein phosphatase 2A scaffold subunit)

GO term: spindle organization
A process that is carried out at the cellular level which results in the assembly, arrangement of constituent parts, or disassembly of the spindle, the array of microtubules and associated molecules that forms between opposite poles of a eukaryotic cell during DNA segregation and serves to move the duplicated chromosomes apart.
Identifier: GO:0007051
Synonyms: spindle organisation
Parent terms: is a microtubule cytoskeleton organization; is a cell cycle process
Child terms with annotated genes: meiotic spindle organization (1); mitotic spindle organization (25); astral microtubule organization (2); spindle assembly (15); spindle disassembly (2); spindle elongation (4)
